# Harel-Tora neurodevelopmental syndrome

Organism: Rattus norvegicus
Source: Rat Genome Database disease ontology annotations
Evidence codes: ISO sequence orthology

An autosomal dominant intellectual developmental disorder characterized by global developmental delay, hypotonia, delayed walking, variably impaired intellectual development with speech delay, and dysmorphic facial features that has material basis in heterozygous mutation in the ATXN7L3 gene on chromosome 17q21.

Genes annotated directly (1):
- Atxn7l3 (ataxin 7-like 3): ISO from OMIM; ISO from ClinVar PMID:25741868

Identifier: DOID:0070711
Parent terms: is a autosomal dominant intellectual developmental disorder
